GO term: ceramide phosphoethanolamine biosynthetic process
Species: Rattus norvegicus
Database: Gene Ontology annotations
Description: The chemical reactions and pathways resulting in the formation of ceramide phosphoethanolamine.
Identifier: GO:1905373
Synonyms: ceramide phosphoethanolamine anabolism; ceramide phosphoethanolamine biosynthesis; ceramide phosphoethanolamine formation; ceramide phosphoethanolamine synthesis
Parent terms: is a phospholipid biosynthetic process; is a sphingolipid biosynthetic process
Aspect: biological process
Evidence codes: ISO sequence orthology

Genes annotated directly (1):
- Sgms2 (sphingomyelin synthase 2): acts upstream of or within, ISO
